Organism: Caenorhabditis elegans
Source: WormBase anatomy annotations

Genes expressed here (9):
- cln-3.1 (Battenin): WBPaper00027030
- elt-2 (Transcription factor elt-2): WBPaper00003129
- F53H8.3 (Major facilitator superfamily (MFS) profile domain-containing protein): WBPaper00005281
- hcp-3 (Histone H3-like centromeric protein hcp-3): uncertain, WBPaper00005281
- K04F10.2 (Protein KATNIP homolog): WBPaper00049039
- nhr-79 (Nuclear hormone receptor family member nhr-79;Nuclear receptor domain-containing protein): WBPaper00005281
- rpl-5 (Large ribosomal subunit protein uL18): WBPaper00005281
- srh-2 (G protein-coupled receptor;Serpentine Receptor, class H): WBPaper00002197
- vav-1 (Protein vav;Protein vav-1): WBPaper00026850

Structure: int8R
Intestinal cell
Identifier: WBbt:0004343
Parent terms: is a intestinal cell
